Organism: Rattus norvegicus
Source: Gene Ontology annotations
Aspect: biological process
Evidence codes: IBA biological aspect of ancestor; IDA direct assay; ISO sequence orthology

Genes annotated directly (5):
- Trpm8 (transient receptor potential cation channel, subfamily M, member 8): acts upstream of or within, ISO | involved in, IBA
- Cpeb3 (cytoplasmic polyadenylation element binding protein 3): involved in, ISO
- Trpa1 (transient receptor potential cation channel, subfamily A, member 1): acts upstream of or within, ISO | involved in, IBA
- Adra2a (adrenoceptor alpha 2A): involved in, IDA PMID:20110357
- Trpv1 (transient receptor potential cation channel, subfamily V, member 1): acts upstream of or within, ISO

Further genes annotated to more specific terms (6):
- Grik2 (glutamate ionotropic receptor kainate type subunit 2)
- Grm5 (glutamate metabotropic receptor 5)
- Ngf (nerve growth factor)
- Opn4 (opsin 4)
- Rho (rhodopsin)
- Wdr47 (WD repeat domain 47)

GO term: thermoception
The series of events required for an organism to receive a temperature stimulus, convert it to a molecular signal, and recognize and characterize the signal. Thermoception in larger animals is mainly done in the skin; mammals have at least two types of sensor, for detecting heat (temperatures above body temperature) and cold (temperatures below body temperature).
Identifier: GO:0050955
Synonyms: thermoreception
Parent terms: is a sensory perception of temperature stimulus
Child terms with annotated genes: detection of temperature stimulus involved in thermoception (5); sensory perception of cold stimulus (1); sensory perception of hot stimulus (3)
